# MHC CLASS II DEFICIENCY 1

Organism: Rattus norvegicus
Source: Rat Genome Database disease ontology annotations
Evidence codes: ISO sequence orthology

A rare autosomal recessive primary immunodeficiency characterized by the loss of expression of MHC class II antigens (HLA-DR, HLA-DQ, and HLA-DP) on antigen-presenting cells (APCs) resulting from mutations in regulatory genes required for proper transcription of the MHC class II genes. Caused by homozygous or compound heterozygous mutation in the CIITA gene on chromosome 16p13.

Genes annotated directly (6):
- Aldh4a1 (aldehyde dehydrogenase 4 family, member A1): ISO from ClinVar PMID:25741868
- Rfxank (regulatory factor X-associated ankyrin-containing protein): ISO from ClinVar PMID:25741868
- Pibf1 (progesterone immunomodulatory binding factor 1): ISO from ClinVar PMID:25741868
- Rfxap (regulatory factor X-associated protein): ISO from ClinVar PMID:22390233
- Rfx5 (regulatory factor X5): ISO from ClinVar PMID:10079298
- Ciita (class II, major histocompatibility complex, transactivator): ISO from CTD; ISO from OMIM; ISO from ClinVar PMID:11862382

Identifier: DOID:9009158
Synonyms: bare lymphocyte syndrome 2; Bare lymphocyte syndrome type 2; Bare Lymphocyte Syndrome Type 2, Complementation Group A; bare lymphocyte syndrome type II; bare lymphocyte syndrome type II, complementation group A; BLSII
Parent terms: is a MHC class II deficiency
